Phenotype: spiral neuron
Species: Danio rerio
Database: ZFIN single-gene phenotypes, by affected structure or process
Description: Spiral neurons are excitatory interneurons located in rhombomere 3 and have contralateral projections that cross the midline forming commissures in rhombomere 3. After crossing the midline the two commissures fuse and project caudally synapsing with the Mauthner neuron.  As they enter the axon cap, spiral fiber neurons lose their myelin and wrap around the axon hillock in a stereotyped spiral, where they make both electrical and glutamatergic synapses on the M cell axon close to the M-cell soma and with one another. Spiral neurons produced biphasic excitatory postsynaptic potentials (EPSPs) in the contralateral M-cell  with a short latency.
Identifier: ZFA:0005874
Parent terms: is a hindbrain interneuron; part of rhombomere 3
Aspect: zebrafish anatomy

Genes whose perturbation gives this phenotype (1):
- fmn2b (formin 2b): (central nervous system projection neuron axonogenesis decreased process quality) WT + CRISPR1-fmn2b + CRISPR2-fmn2b ZDB-PUB-210702-3; (central nervous system projection neuron axonogenesis decreased process quality) WT + MO1-fmn2b ZDB-PUB-210702-3
